Organism: Homo sapiens
Source: Harmonizome dataset COMPARTMENTS Text-mining Protein Localization Evidence Scores
Set type: cellular component
Association: protein-cellular component associations from automated text-mining of biomedical literature
Measurement: association by text-mining

Genes (448):
OCLN, TJP1, CLDN7, CLDN1, CLDN5, CLDN4, CLDN3, TJP2, CDH1, F11R, CLDN16, MARVELD2, CGN, TJP3, CLDN8, CLDN6, CLDN11, CLDN14, CLDN18, CLDN15, CLDN2, CLDN10, PARD6A, CLDN19, CDH5,
CLDN12, PATJ, JAM3, GJA1, MARVELD3, PALS1, AFDN, MYLK, NECTIN1, ALB, MPDZ, RAB13, MMP9, CDH2, YBX3, CLDN9, CD81, TNF, ABCB1, SYMPK, MYLK3, IGSF5, AQP4, CXADR, DSP,
AMOT, CNTNAP1, GRHL2, GUK1, VEGFA, ANGPT1, PARD3, CTNND1, CTNNB1, DNAH8, MMP2, IL1B, CLDN17, POPDC1, MICALL2, ICAM1, SRC, INS, JUP, CDC42, AKT1, SLC25A16, ESAM, CLDN25, RAC3,
NPHS1, SLC2A1, RAC1, FN1, CAV1, TLR4, AQP5, CRB3, JAM2, PLEKHA7, KRT18, JAML, TFF3, CNTN1, AMOTL1, CCL2, ILDR1, EPPIN, CDX2, TLR2, TGFB1, ABCG2, BEND5, CFTR, BEND3,
NISCH, PRSS8, CLMP, WNK4, MUC2, CALCOCO2, EZR, LSR, ILDR2, PARD3B, DPP4, ANGPT2, DSG1, GJD2, RPE65, KNG1, DLG4, AQP3, GJB2, ALPG, ALPL, ALPP, IL10, TGFB3, LIN7A,
ABCC4, YES1, VCL, TSLP, DSG2, NOS3, TF, MAGI2, EXOSC1, SNRNP35, IL36B, DEFB106A, DEFB129, SERPINI2, TRIM10, SI, EGFR, VCAM1, PARD6B, CGNL1, HGF, MAEA, F8, CXCL8, RHOC,
DLG1, F2RL1, MAPK14, OLFM3, TIAM1, IL6, KRT8, FLG, TAP1, KIRREL1, SIPA1L3, CASP3, CLN5, NHERF1, RAC2, RPTN, MAP2K2, VWF, ALPI, MPO, KCNK17, DNTT, SOX18, CLDN22, GJB1,
PDZK1, KCNJ1, CD79A, FTL, FTH1, AMOTL2, HBA1, SMURF1, TERT, MGAM, HBA2, IL13, GJC1, SLC22A8, SCRIB, TIMCC, GFAP, MUC5B, FGF2, CLDN20, ABCC2, YBX1, CRB1, IGF1, SYNPO,
RLBP1, KLF4, NPHS2, SCARB1, LNX1, ATP11A, S100A4, GDNF, CD44, ERBB2, JUN, FGFBP3, PTPN13, MAGI1, CTTN, PLAT, CLCNKB, TACSTD2, KRT3, RAPGEF2, TMEM204, HNF4A, TLR5, CD4, ZEB1,
HAPLN3, CSN1S1, KRT7, SNAI1, MARK2, IVL, TNFRSF1B, CDSN, TFRC, UPK2, UPK3A, LIN7C, STK11, SLC35F2, MSN, ATP1B1, EHF, ZEB2, VSIG1, MRPS7, MYO9B, XPNPEP1, SLC2A2, HBEGF, CEACAM1,
TNFRSF1A, ITGAM, FGF7, TIMP1, ACE, NHERF2, KRT19, TG, PLEKHA1, SELE, KRT20, EVL, BSND, WWC1, MUC16, UBN1, RDX, GPR158, CCND1, LALBA, SMAD2, CFAP251, SMAD4, ARHGAP17, PLEKHA2,
GSTA4, ESPN, PTPN11, GSTA2, EMP1, NEXN, ILK, NEDD4L, EPHA5, GPR155, NHS, EPB41, DSC2, NFASC, VASH1, PDGFC, RICTOR, MUC1, VASP, MMP3, NEDD4, CCR2, ST14, TRAF4, GSTA3,
AQP1, PTGS2, NR3C2, NOD2, EPHA2, GSTA1, IGSF11, MAPK9, ARHGAP30, KLF2, GJB3, DSC1, EPHA1, FSHR, TSPO, LRP2, PIGR, F2RL3, ELP5, CTNNA1, GATA6, ACTR3, NECTIN2, EPHA7, MIR212,
POU3F4, PGF, ABCC1, BSPRY, ROCK1, MYD88, SLC9A3, PPP2R1A, MMP7, SLC15A1, ACP3, ROCK1P1, TAT, CERCAM, FGF1, MMP14, ESRP1, EFNA1, RALGAPA1, AKR7A3, FRMPD2, MOG, RCCD1, ELF3, ARHGEF11,
DNM2, SLC16A1, SHROOM2, DEFB106B, RNGTT, TGFBR1, ARHGEF18, ARHGAP31, FOXP3, PAX6, KCNH1, CAT, ETV5, MICALL1, SST, PTPRJ, MAPK3, CASR, PTEN, KRT14, RND3, MBTPS1, PDGFD, CALM3, CALM2,
CALM1, CDH18, CREB5, YAP1, GJB6, CDH17, PKP2, DSG3, EPS8, OVOL1, CACNG1, SLCO1A2, TTR, NOTCH1, SORBS1, CD24, TLR1, EPHA3, CCL11, TFF2, SOD2, GDF9, PJVK, BCHE, DKKL1,
GJA5, KRT5, GCG, MUC6, DEFA6, HYAL3, PARD6G, MIR31, TAC1, EEA1, CCM2, TMCC2, RAB25, SRRM1, CD99L2, EXTL1, ERVW-1, KRT76, ZHX2, ABCA6, ATP1A4, PRX, GKN2, MIP, ANK1,
CDK12, GALNT12, PRPF40A, ATP1A2, ATP1A3, MARCHF7, CTSC, MRO, PLPP3, NLGN3, KCNQ4, MELTF, MAP4K2, WHRN, LATS1, LPP, ARHGEF7, RPS6, ADSL, CADM1, CSN2, GYPC, CD59

Set: occluding junction
A cell-cell junction that seals cells together in an epithelium in a way that prevents even small molecules from leaking from one side of the sheet to the other. (Gene Ontology, GO_0070160)
